# protein localization to chromatin

Organism: Saccharomyces cerevisiae S288C
Source: Gene Ontology annotations
Aspect: biological process
Evidence codes: IMP mutant phenotype

Any process in which a protein is transported to, or maintained at, a part of a chromosome that is organized into chromatin.

Genes annotated directly (2):
- SCC2 (cohesin-loading factor complex subunit SCC2): involved in, IMP PMID:16793545; IMP PMID:18708580
- TFC3 (transcription factor TFIIIC subunit TFC3): involved in, IMP PMID:18708580

Further genes annotated to more specific terms (1):
CSE4

Identifier: GO:0071168
Synonyms: protein localisation to chromatin
Parent terms: is a protein localization to chromosome
Child terms with annotated genes: protein localization to CENP-A containing chromatin (1)
